SEPTIN14 (Homo sapiens): relations recorded in curated interaction databases

SEPTIN14 interacts with ACTR10 (BioGRID) [PMID 33961781]; ANLN (BioGRID) [PMID 31586073]; ARMC7 (IntAct/BioGRID) [PMID 32296183]; C22orf42 (BioGRID) [PMID 33961781]; CDC42EP4 (IntAct/BioGRID) [PMID 28514442, 33961781]; DCTN1 (BioGRID) [PMID 33961781]; DCTN3 (BioGRID) [PMID 33961781]; DCTN5 (BioGRID) [PMID 33961781]; DCTN6 (BioGRID) [PMID 33961781]; FAAP100 (BioGRID) [PMID 33961781]; FAM124B (IntAct/BioGRID) [PMID 32296183]; FIGLA (BioGRID) [PMID 33961781]; GORASP2 (IntAct/BioGRID) [PMID 32296183]; LIMK1 (BioGRID) [PMID 33961781]; METTL14 (BioGRID) [PMID 36597993]; NTAQ1 (IntAct/BioGRID) [PMID 32296183]; POM121C (BioGRID) [PMID 33961781]; SEPTIN1 (IntAct) [PMID 17922164]; SEPTIN10 (IntAct/BioGRID) [PMID 28514442, 33961781]; SEPTIN11 (BioGRID) [PMID 33961781]; SEPTIN2 (IntAct/BioGRID) [PMID 17922164, 33961781]; SEPTIN3 (IntAct/BioGRID) [PMID 26186194, 28514442, 33961781]; SEPTIN4 (IntAct) [PMID 17922164]; SEPTIN5 (BioGRID) [PMID 33961781]; SEPTIN6 (IntAct/BioGRID) [PMID 26186194, 28514442, 33961781].
SEPTIN14 interacts with SEPTIN7 (IntAct/BioGRID) [PMID 17922164, 28514442, 33961781]; SEPTIN8 (BioGRID) [PMID 33961781]; SEPTIN9 (IntAct/BioGRID) [PMID 17922164, 33961781]; VPS25 (IntAct/BioGRID) [PMID 32296183].